Organism: Homo sapiens
Source: Enrichr library Rummagene signatures
Set type: gene sets mined from supplementary tables of open-access papers
Resource: https://rummagene.com/

Labelled up (27):
SPTLC2 LAMA4 SPSB1 TMEM37 PCSK5 SPTSSA SLC7A8 PALLD ABLIM3 RALA SULF2 HOMER1 PTCH1 PLD1 KAT6B PCDH19 SMOX GPAT4 GFRA2 IGFBP4 RHOB MAN1C1 ADRA2C TACC1 POLR1F
EMILIN2 FGF10

Gene list: PMC7299312-pgen.1008601.s013.xlsx-Up E2 NUP EndoI Endo IV-Unnamed 2
Study: PMC7299312
